# B Cell Receptor Signaling Pathway(Homo sapiens)

Organism: Homo sapiens
Source: Harmonizome dataset WikiPathways Pathways 2014
Set type: pathway

Genes (93):
AKT1, ATF2, BCL10, BCL6, BLK, BLNK, BRAF, BTK, CAMK2A, CARD11, CBL, CD22, CD81, CDC42, CHUK, CR2, CREB1, CRK, CRKL, DAPP1, E2F3, ELK1, ETS1, FOXO1, FYN,
GAB1, GAB2, GRB2, GSK3A, GSK3B, GTF2I, HCLS1, HRAS, IKBKB, IKBKG, ILF2, INPP5D, IRF4, JUN, KLF11, LAT2, LYN, MALT1, MAP2K1, MAP2K2, MAP2K6, MAP3K7, MAP4K1, MAPK1, MAPK14,
MAPK4, MAPK8, MAPK9, MAX, MEF2C, MEF2D, MYC, NCK1, NFATC2, NFATC3, NFKB1, NFKBIA, PDPK1, PIK3AP1, PIK3CG, PIK3R1, PIK3R2, PIP5K1A, PIP5K1B, PIP5K1C, PLCG1, PLCG2, PRKCB, PRKCD, PTPN11,
PTPN18, PTPN6, PTPRC, RAC1, RAC2, RAF1, RAPGEF1, RASGRP3, REL, RELA, RPS6KA1, SH3BP2, SHC1, SOS1, SYK, TEC, VAV1, VAV2

Link: http://www.wikipathways.org/instance/WP23_r79985
